Set: PMC10372325__F6
Species: Homo sapiens
Database: Harmonizome dataset PFOCR Pathway Figure Associations 2024
Description: Transcriptomic and physiological analyses reveal temporal changes contributing to the delayed healing response to arterial injury in diabetic rats (Pathway Figure Optical Character Recognition, )
Study: PMC10372325
Link: https://pfocr.wikipathways.org/figures/PMC10372325__F6.html
Set type: pathway
Association: protein-pathway associations extracted from figures in published literature
Measurement: association by literature curation

Genes (20):
CLOCK, IRF1, NFE2L2, NOTCH1, BHLHE40, BATF, GATA4, TP53, FOXP3, CEBPB, UBTF, JUND, CEBPA, TCF4, CTNNB1, SP2, JUNB, PML, SMAD3, EP300
